hereditary spastic paraplegia 85
Homo sapiens, Alliance of Genome Resources disease annotations

A hereditary spastic paraplegia characterized by onset of motor symptoms (e.g. spasticity and hyperreflexia of the lower limbs) in the first few years of life that has material basis in homozygous or compound heterozygous mutation in the RNF170 gene on chromosome 8p11.21.

Identifier: DOID:0112345
Synonyms: spastic paraplegia 85 autosomal recessive; SPG85
Parent terms: is a autosomal recessive disease; is a hereditary spastic paraplegia
Evidence codes: IAGP association of genotype and phenotype

Associated genes (1):
- RNF170 (ring finger protein 170): implicated, IAGP
